SOX4 (SRY-box transcription factor 4)
Homo sapiens, ChEA3 tissue library, brain

Content: genes co-expressed with the factor in samples of this tissue

Co-expressed genes (300):
CRB1, BEST3, RFTN2, ABCA1, DLX2, TCF12, SNRPGP10, DCX, TCF4, C6orf62, SLC35F1, ANGPTL1, PFN2, IGDCC4, SOX11, NFIA, ITGB8, FAM110B, SRGAP2B, DPYSL2, ANKRD10, SRGAP2C, TLK1, GLCCI1, ZNF286A,
NHSL1, HAT1, SRSF6, NFIB, SCGN, TMEM33, ETNK1, TECRL, LDHAL6CP, RND3, MAP3K1, C3orf70, AP002962.1, CSNK1A1, DLX5, CDK6, RPL18P10, STMN1, SNTG1, PTEN, ARID2, TIA1, SP4, ETV1, PPP1CB,
RP11-460G11.2, SALL3, MCOLN3, MPPED2, AKR1B15, C9orf72, NXNL2, FAM171B, RPL7AP6, BCL11A, KLHL28, ARID1B, TIGD1, TUBA1A, GAD1, RDH16, AASS, DLX1, MLLT11, GCSAML, RP4-635E18.9, BROX, TOB1, SLC5A1, BAZ2B,
MARCKS, PCMTD2, SMAD9, HTN1, TEX35, PCDHB11, MTSS1, TCF23, MAPK1IP1L, POU5F2, EYA4, CHD7, RBPJ, LINC02898, TP53INP1, RP11-157L3.11, ZPBP2, CCND2, ACSM2B, SP8, PARP15, SLC22A25, MARCHF6, ALPK1, CTD-2554C21.2,
POTEC, SNCAIP, DDX5, CDCA7, SLC10A4, ASB4, NPY, PROX1, SRSF3, SDCBP, MRPL42, RP11-749H20.3, RIMKLB, RP11-500M8.7, ACSM2A, PDE6A, SYNE2, CFAP69, EPPIN, ARHGAP15, PLEKHH2, DCLRE1C, CASP2, DELEC1, ZNF286B,
MTPAP, RP11-268I9.1, CLEC17A, SH3BGRL, RO60, IQCF3, C1orf56, UBA6, PGBD2, TSC22D2, TOX3, THUMPD1, USP3, ZNF284, ADH4, BCL11B, TRAPPC3L, SPATA6L, HBP1, FNIP1, CYSLTR2, H3-3B, HTRA4, SEMA5A, CCNE2,
TPH2, EYS, CYP4F11, JAKMIP2, HNRNPH1, RP11-153M7.3, TRA2A, CHD9, KAT6B, SLFN12L, CBX5, ADAM3A, VNN3P, AEBP2, ANKLE1, GDAP2, TFPI, TMEM182, APOL4, DYNAP, COLEC11, RP11-307A17.2, HTN3, EFCAB3, SOX9,
GALR1, NUP107, NREP, EYA3, GGT6, MCTP2, RNF180, PRAMEF19, LCOR, CTCFL, SKIL, RP11-234B24.6, PCMTD1, DAAM1, NUDT16L2P, SEC14L6, THOC2, LY9, CA5B, KANSL1L, RP1-76C18.1, POGZ, DLX6, MMS22L, ESR2,
ZNF292, SUB1, PAFAH1B2, ZNF677, FAUP2, B3GALT1, CORO1C, MEIOC, ZNF117, GPBP1, ARF6, RP11-484L7.2, SLC30A2, CPN2, NECTIN4, SAR1B, IYD, LSM12, F2RL3, CCL28, ZNF644, RAB3D, POGLUT1, FOXG1, RP11-113D6.10,
GADL1, FAM76A, PAPOLA, AC008072.1, ALG10B, BCHE, ZNF254, ANP32E, HDAC9, DUSP10, NIBAN3, OLA1P3, ZNF451, WTAP, CDCA7L, HMGB1P41, HSD17B2, RP11-203I2.2, CASP14, MYOM3, PTBP2, RP11-386I23.1, CHP1, RP11-343H5.4, CBR4,
CREB1, AL365202.1, CACNB2, ZDHHC15, WNK3, IGFL2, GLYATL1, ANKRD20A19P, SUCLG2P4, EEF1DP5, TBL1XR1, RP11-212F11.1, PPIP5K2, EIF1AY, CDKAL1, DBI, SRSF10, RP11-526A4.1, LEMD1, PGGT1B, INSL6, ROBO2, RP11-286N22.8, KCNA7, TMPRSS4,
ZNF253, ZNF85, IAH1, SULT1C5P, HMGB1, ADNP, FMO5, CEP95, OPRM1, FCRL3, GGNBP1, ZNF480, LNPK, SUGT1, IGFL4, CEP162, PHIP, MMADHC, AMD1P4, PDS5B, C9orf152, OR4A14P, ACVR2A, RP11-568K15.1, SATB1
